Compound: PD229066
Species: Homo sapiens
Database: Probes & Drugs

Targets (7):
- CYP2C19 (cytochrome P450 family 2 subfamily C member 19): biochemical pActivity 5.45
- MEN1 (menin 1): biochemical pActivity 4.45
- ALDH1A1 (aldehyde dehydrogenase 1 family member A1): biochemical pActivity 5.25
- KMT2A (lysine methyltransferase 2A): biochemical pActivity 4.45
- CYP2C9 (cytochrome P450 family 2 subfamily C member 9): biochemical pActivity 5.45
- LMNA (lamin A/C): biochemical pActivity 5.4
- CYP3A4 (cytochrome P450 family 3 subfamily A member 4): biochemical pActivity 5.35
